Organism: Homo sapiens
Source: Enrichr library Rummagene kinases
Set type: gene sets mined from supplementary tables of open-access papers
Resource: https://rummagene.com/

Genes (11):
- ANKRD26 (ankyrin repeat domain 26)
- ASXL1 (ASXL transcriptional regulator 1)
- ATRX (ATRX chromatin remodeler)
- BCOR (BCL6 corepressor)
- BCORL1 (BCL6 corepressor like 1)
- KDM6A (lysine demethylase 6A)
- KIT (KIT proto-oncogene, receptor tyrosine kinase)
- KMT2A (lysine methyltransferase 2A)
- KRAS (KRas proto-oncogene, GTPase)
- MPL (MPL proto-oncogene, thrombopoietin receptor)
- NF1 (neurofibromin 1)

Gene set: PMC9773133-DataSheet 1.pdf-0-ABL1 ABL1
Study: PMC9773133
